Gene set: negative regulation of cell differentiation (GO:0045596)
Species: Drosophila melanogaster
Database: FlyEnrichr library GO Biological Process GeneRIF Predicted zscore
Set type: genes predicted for the term from their co-expression with genes already linked to it

Genes (23):
alpha-Cat, ci, CtBP, disp, dlp, ec, ed, Ephrin, exd, fz, Inx2, Inx3, kug, N, PlexB, pod1, pzg, robo2, shg, sinu, Src42A, Tollo, Wnt5
